PMC9538974-JCB 202111137 TableS3.xlsx-AD16 EX527 Down Genes GO BP-Unnamed 104
Homo sapiens, Enrichr library Rummagene signatures

Study: PMC9538974
Set type: gene sets mined from supplementary tables of open-access papers
Resource: https://rummagene.com/

Labelled down (14):
- ACSL4 (acyl-CoA synthetase long chain family member 4)
- ADGRB1 (adhesion G protein-coupled receptor B1)
- ARHGAP6 (Rho GTPase activating protein 6)
- BTD (biotinidase)
- CCAR1 (cell division cycle and apoptosis regulator 1)
- GPR173 (G protein-coupled receptor 173)
- HDAC1 (histone deacetylase 1)
- PLA2G2A (phospholipase A2 group IIA)
- RNF125 (ring finger protein 125)
- SAT1 (spermidine/spermine N1-acetyltransferase 1)
- SGCB (sarcoglycan beta)
- SPCS1 (signal peptidase complex subunit 1)
- TLE3 (TLE family member 3, transcriptional corepressor)
- WNK4 (WNK lysine deficient protein kinase 4)
